FAM50B (Homo sapiens): relations recorded in curated interaction databases

FAM50B interacts with ACTN2 (IntAct/BioGRID) [PMID 25910212]; ADRA1A (IntAct/BioGRID) [PMID 28298427]; AGMAT (BioGRID) [PMID 22939629]; BCAR1 (BioGRID) [PMID 33001583]; BICD2 (IntAct/BioGRID) [PMID 32296183]; BRD4 (BioGRID) [PMID 32416067]; C9orf78 (BioGRID) [PMID 35271311]; CARD9 (IntAct/BioGRID) [PMID 25416956]; CCDC136 (BioGRID) [PMID 32296183]; CCDC57 (IntAct/BioGRID) [PMID 25416956]; CCDC85B (IntAct/BioGRID/HPRD) [PMID 16189514]; CCDC89 (IntAct/BioGRID) [PMID 32296183]; CCNC (IntAct/BioGRID) [PMID 32296183]; CDR2 (IntAct/BioGRID) [PMID 32296183]; DEUP1 (IntAct/BioGRID) [PMID 32296183]; ERAL1 (BioGRID) [PMID 22939629]; FAM50A (BioGRID) [PMID 33961781]; FSD2 (IntAct/BioGRID) [PMID 32296183]; GFAP (IntAct/BioGRID) [PMID 25416956]; GMCL1 (IntAct/BioGRID) [PMID 32296183]; GOLGA2 (IntAct/BioGRID) [PMID 25416956, 32296183]; GRIPAP1 (IntAct/BioGRID) [PMID 32296183]; HAP1 (IntAct/BioGRID) [PMID 32296183]; HDAC2 (BioGRID) [PMID 22939629]; HNF4A (BIND) [PMID 14988562].
FAM50B interacts with HOOK2 (IntAct/BioGRID) [PMID 32296183]; IKZF1 (IntAct/BioGRID) [PMID 21516116, 25416956]; IKZF3 (IntAct) [PMID 32296183]; KASH5 (IntAct/BioGRID) [PMID 32296183]; KPNA3 (IntAct/BioGRID/HPRD) [PMID 16189514]; KPNA4 (IntAct/BioGRID) [PMID 32296183]; KRT31 (IntAct/BioGRID) [PMID 32296183]; KRT34 (IntAct/BioGRID) [PMID 32296183]; LDOC1 (IntAct/BioGRID) [PMID 19060904, 31515488, 32296183]; LZTS1 (IntAct/BioGRID) [PMID 32296183]; LZTS2 (IntAct/BioGRID) [PMID 32296183]; MID1 (IntAct/BioGRID) [PMID 32296183]; MID2 (IntAct/BioGRID) [PMID 32296183]; MLH1 (IntAct/BioGRID) [PMID 32296183]; MRPL54 (BioGRID) [PMID 22939629]; MRPS16 (BioGRID) [PMID 22939629]; NIPA2 (BioGRID) [PMID 33961781]; NUTF2 (IntAct/BioGRID) [PMID 32296183]; OST4 (BioGRID) [PMID 35271311]; PAX6 (IntAct/BioGRID) [PMID 32296183]; PDE4DIP (IntAct/BioGRID) [PMID 32296183]; PIBF1 (BioGRID) [PMID 32296183]; PRR22 (BioGRID) [PMID 33961781]; PSMB1 (IntAct/BioGRID) [PMID 32296183]; RABEP1 (IntAct/BioGRID) [PMID 32296183].
FAM50B interacts with RPL5 (BioGRID) [PMID 35271311]; TACC1 (IntAct/BioGRID) [PMID 32296183]; TBC1D1 (IntAct/BioGRID) [PMID 32296183]; TCF12 (IntAct) [PMID 32296183]; TFIP11 (IntAct/BioGRID) [PMID 25416956]; TMPO (BioGRID) [PMID 35271311]; TRAF2 (IntAct/BioGRID) [PMID 32296183]; TRIM14 (IntAct/BioGRID) [PMID 32296183]; TRIM37 (IntAct/BioGRID) [PMID 25416956]; TRIM54 (IntAct/BioGRID) [PMID 32296183]; UBL5 (IntAct/BioGRID) [PMID 32296183]; VAC14 (IntAct/BioGRID) [PMID 32296183]; VPS52 (IntAct/BioGRID) [PMID 32296183]; WBP4 (IntAct/BioGRID) [PMID 28838205]; ZMYND12 (IntAct/BioGRID) [PMID 32296183]; ZRANB1 (IntAct/BioGRID) [PMID 32296183].